androgen insensitivity syndrome
Homo sapiens, DISEASES (Jensen lab), knowledge channel; confidence from 1 to 5

A disorder of sexual development that is characterized by the inability of the cell to respond to androgens in individuals with a karyotype of 46,XY resulting in female physical traits but male genetic makeup.

Identifier: DOID:4674
Synonyms: AIS; androgen insensitivity syndromes; androgen receptor deficiency; Androgen Resistance Syndrome; androgen resistance syndromes; AR Deficiencies
Parent terms: is a X-linked monogenic disease; is a disorder of sexual development; is a syndrome; is a 46, XY Disorders of Sex Development

Genes annotated directly (1):
- AR (androgen receptor): confidence 5, MedlinePlus
